dynein light intermediate chain binding
Drosophila melanogaster, Gene Ontology annotations

Binding to a light intermediate chain of the dynein complex.

Identifier: GO:0051959
Parent terms: is a protein binding
Aspect: molecular function
Evidence codes: IBA biological aspect of ancestor; IDA direct assay; IEA electronic annotation; ISS sequence or structural similarity

Genes annotated directly (6):
- ctp (cut up): enables, IDA PMID:17551010
- Dhc64C (Dynein heavy chain 64C): enables, IEA; ISS; IBA
- Dlc90F (Dynein light chain 90F): enables, IDA PMID:17551010
- Girdin (girdin): enables, IBA
- hook (hook): enables, IBA
- Rilpl (Rab interacting lysosomal protein like): enables, IBA

Genes annotated directly: enables, IEA (5):
- CG9068 (uncharacterized protein)
- kl-2 (male fertility factor kl2)
- kl-3 (male fertility factor kl3)
- kl-5 (male fertility factor kl5)
- sac (sterile affecting ciliogenesis)

Genes annotated directly: enables, IEA; IBA (9):
Dhc98D, Dhc62B, CG3339, Dhc1, Dhc36C, Dhc93AB, btv, Dhc16F, Dnah3
